Kidney-L3-Connecting Tubule
Homo sapiens, Enrichr library Azimuth 2023

Set type: marker genes of a cell type
Resource: https://azimuth.hubmapconsortium.org/

Genes (9):
- SLC14A2 (solute carrier family 14 member 2)
- NR3C2 (nuclear receptor subfamily 3 group C member 2)
- TOX3 (TOX high mobility group box family member 3)
- COBLL1 (cordon-bleu WH2 repeat protein like 1)
- PIK3C2G (phosphatidylinositol-4-phosphate 3-kinase catalytic subunit type 2 gamma)
- DCDC2 (doublecortin domain containing 2)
- KAZN (kazrin, periplakin interacting protein)
- SCN2A (sodium voltage-gated channel alpha subunit 2)
- PDE4D (phosphodiesterase 4D)
